Organism: Caenorhabditis elegans
Source: Alliance of Genome Resources disease annotations
Evidence codes: IEA electronic annotation

Associated genes (1):
- dnj-20 (DnaJ homolog dnj-20): implicated via orthology, IEA based on DNAJB11 (Hsa)

Disease: polycystic kidney disease 6
An autosomal dominant polycystic kidney disease characterized by the development of multiple small renal cysts and progression to renal insufficiency or end-stage renal disease (ESRD) most often after the sixth decade that has material basis in heterozygous mutation in the DNAJB11 gene on chromosome 3q27.
Identifier: DOID:0060951
Synonyms: DNAJB11-RELATED CONDITION; PKD6; Polycystic Kidney Disease 6 with or without Polycystic Liver Disease
Parent terms: is a autosomal dominant polycystic kidney disease
